Organism: Homo sapiens
Source: Harmonizome dataset GDSC Cell Line Gene Expression Profiles
Set type: cell line
Association: gene-cell line associations by differential expression of gene across cell lines
Measurement: gene expression by microarray

High expression (562):
MARK4, MPP2, TSC22D2, MEG3, RAPGEF6, MYOZ3, CAMKV, MED13, ECE2, MYT1, DDX1, KCNQ2, CASP3, GREB1L, FSHR, CYP2U1, TMEM132A, OR10H3, CHODL, UCKL1, CNTFR, ARSF, TGIF2, CELF1, LRRTM2,
TP53I11, RUFY3, CHAT, BRAP, GDAP1L1, MYCNOS, IP6K2, NCAN, CNGB1, RYR2, ENDOG, FAM53C, DIXDC1, SSTR2, NHLH2, RALGDS, APC2, FBXO11, RPS28, FBP2, NBEA, PCGF1, PDCL, UBXN7, CEP68,
BICD1, TCF15, RELN, ACTL6B, DCX, PHOX2A, MEIS1, LSM14B, CNGA3, RUNX1T1, CHST8, SOX11, ACVR2B, CRHR1, SEZ6L, CNTN2, RSPH6A, ZIC3, RUNDC3B, FBXO21, DUSP8, NT5DC2, RUNDC3A, RAB3A, MAPK8IP1,
DCHS1, SCN3B, CDK3, NOVA2, HTR3B, BRD3, ANP32A, MGAT5, RUSC2, RABEPK, DNAJB5, KCNH7, PKNOX1, PRKCG, PDE2A, ATP2B3, DOC2A, CELSR3, PUS7, SATB1, TOP3A, TRIM66, REEP2, ZFHX2, HNRNPA3P1,
CSNK1E, AANAT, ZKSCAN7, SLC25A36, SIX3, SETD6, ZBTB18, KLHL26, NCAM1, SGSM2, CSRNP3, APBA2, SHC2, KIAA1661, ARC, TH, STMN4, DCTN1, PHYHIP, AGMAT, TAGLN3, GAL, RPS21, WDR6, CACNA1H,
NSUN6, PSME3IP1, NEUROD2, SPTBN2, GFOD2, KIAA0408, NISCH, CHD9, TLX2, VASH2, BTBD8, OLFM1, NAA40, LRRC37A, DACH1, CACNB1, ABCG4, DHX40, DLK1, TWIST1, IQSEC1, EIF3FP2, TNPO2, TAS2R8, CAMSAP2,
SYP, LUC7L3, PCGF2, MGC12488, OSBP2, IFT140, SCAMP5, ZP2, KMT2A, DUSP26, KSR1, ACLY, VAX2, FBXW10B, DCP1A, CRMP1, GPR25, PRRG3, CSDC2, SLC49A3, MCM3AP-AS1, MATR3, ACRV1, SLC9A3, GRIA2,
FSD1, CPSF4, KATNB1, CAMSAP1, ATP1A3, PTGFR, CCL13, GPATCH8, TTBK2, ZNF573, RBFOX2, ASPHD1, POU4F3, HECW1, PATZ1, CLDN17, DLG4, MAP1B, NUDT1, CLASP2, USP7, EPN2, CRABP1, KIF5C, SAMD14,
DCAF4, SARM1, TSPY1, PBRM1, FAIM2, FRS3, DYRK1B, WNT1, CEP170, TFDP3, ZNF74, CEP131, NOL4, NECAB2, CHRNA3, TUBGCP4, HK2, KALRN, CASC3, RAMP2, DPYSL4, PRRC2B, CHRNB4, CEND1, TRAIP,
CAPN10, HMX1, RBPJ, CAMKK2, NTRK3, DDN, ARHGDIG, ATP6V0A1, UBE2O, RDH8, ESRRG, E2F1, KCNJ5, HSF4, PARP16, NKAIN1, SYT17, MYCN, SYN2, DYRK2, C2CD2L, FYN, NCR1, GRIP2, LRCH1,
MSRA, PALM, CBX1, FANCF, HR, OR2J3, DND1, KCNJ12, SULT1A3, HTR1D, AUTS2, PRDM14, CASR, GRIK5, PHKG1, SYN3, CLDN5, EFNB3, GPC6, HRH3, PAICS, IPO9, ANK2, PNLIPRP2, H3-3A,
KCNB1, ZNF205, SMARCA4, DMP1, CELF3, SLC26A10P, HPCA, ARVCF, SMARCA5, MUSK, SETBP1, CIRBP, OR6A2, PGAP1, HRK, PRSS12, LYVE1, CSNK1D, KLHL25, GPR19, NHLH1, PCBP4, GFRA2, CERK, HOXD3,
GNG3, ZNF764, RND2, VASH1, PRAMEF5, TIGD6, CACNB3, IGSF9B, SLC1A2, MYT1L, PRO2964, ELOA2, JPH3, SHANK2, HTR3A, HTR5A, AP3B2, CHD3, PRDX2, RTN1, HDAC5, ASIC1, ST8SIA2, BICRAL, NRIP1,
IGLJ3, ZBTB33, SLC18A3, SLC25A16, NDUFB2, TAAR3P, STX1A, ZNF668, ELAVL4, EBF2, SNN, GRM3, SUMO2, CALY, XAB2, EPS15L1, NNAT, PAX5, RBP3, TERF2IP, CHD1, PGR, SLC22A17, TFR2, CTIF,
ST7, LTB4R2, ADAM2, CENPO, H2AC25, SIX2, GATA3, TIAM1, RAB6B, PCDHGA9, TRRAP, DLGAP2, DOT1L, NLGN3, ELAVL3, HDHD5, TRPC5, ZNF189, DCAF7, RFX1, PODXL2, RPL27, EFCC1, INTS6, MAB21L1,
DGCR11, KMT5B, TNPO1, TRA2A, NRXN2, ECSIT, RRM1, PRL, TBX2, TCF4, TMEM97, IFNA14, MAB21L2, RFPL2, POM121, NFIB, PDE6C, PRPF40A, ZNF835, DDX6, FOXO3, HILPDA, GLI3, RNF20, FAM106A,
PHOX2B, CACNA1I, PDIA2, PCNX2, TTC3, OGG1, ANKMY1, SET, ELAVL2, DPF1, MMD, FMNL2, CPLX2, CCNJL, ELSPBP1, USP11, SCRN1, THRA, ZNF529, PAK3, FLJ22184, ZNF500, ZNF669, PMFBP1, ATF2,
NAP1L4, PAM16, ARHGAP33, KCNC4, RTN2, YPEL1, APPBP2, TP73, NUDT7, GLI2, NME1, PNMT, PIAS1, OPRM1, MBL2, PAFAH1B3, SLC30A3, GABPB1-IT1, PTCD2, KLHDC8A, DNAH17, RGS7, TMEFF1, MAPK8IP3, PTDSS2,
MCF2, UTY, SMG7-AS1, RASL10A, RSBN1, HSD3B2, HCRTR2, BZW2, BSN, MAST1, SCAPER, RECK, RAMP3, LRP3, RBBP5, MCHR1, DIP2C, ZNF232, MKS1, LRIT1, MTA1, ZNF142, TUBA1A, KHDRBS1, GPR68,
PFAS, ISL1, KPNB1, GADD45G, TSPYL4, TBX6, RHOT2, SPTBN4, TSPOAP1, YLPM1, CHRM2, MVB12B, DHX30, TRIM10, MORC2, DRD4, SIRT4, GSTCD, CLASP1, KCNA5, BFAR, ADAM22, ADGRB1, GABARAP, XRCC2,
SORBS2, NEFH, PKDREJ, MAP6D1, PWWP2A, CTLA4, TAF9B, HMGB1, SMARCE1, MED1, MTMR4, CUX2, EVL, ZNF250, PPFIA4, CDKAL1, BMP15, OR1F2P, AMH, LRRC20, AMOT, AVPR1A, ALPK1, CDKL1, KRT76,
HCN2, ROBO2, MRPL41, GJA3, CLIP3, FXYD6, PTGES2, TRAP1, ADGRL1, GCH1, EPM2AIP1, PPP1R10, SLC2A2, CA11, KCNJ9, CACNG4, ZNF219, H3C7, JADE1, FZR1, ZNF93, SPAG9, EPRS1, GNAO1, RBM8A,
NKIRAS2, SLC6A2, NDUFB11, SYNPO2, NSMF, BTBD7, CD200, TSNAXIP1, ADNP2, KCNH2, MCF2L, RNFT2

Low expression (277):
ATG4A, EFCAB14, OSGIN2, TFB1M, PSEN1, GPBP1L1, UBA5, NHERF1, STXBP3, SH3GLB1, MYL4, TRAM1, COQ10B, MRPL19, ANXA7, ITFG1, AGFG1, GOT1, SRP54, TM9SF3, NCSTN, STK3, DDOST, UBIAD1, CRYZ,
ZFP36, CALCOCO2, MOCS2, NAPG, RBCK1, SEC23B, SLC25A32, SDF2, AP2S1, CEP43, RIPK2, SCP2, GLMN, MRPL18, ELF1, HPS1, NOC3L, STAT1, STX3, UBE2D4, TRAF6, NECAP2, CD164, LAMP2, FKBP1A,
FBXW4, CTBS, TMEM50B, IRF1, TMED5, PPIE, PSMG1, ERLIN1, SNAP23, HSPA5, PEX2, AP3B1, PPP5C, SUCLG2, ITSN2, ZFPL1, IQGAP1, ADAM9, EPS15, UBE2A, RER1, PSMB2, TRAPPC3, CHCHD7, CHMP2A,
PPCS, SZT2, STK16, UGP2, TRIP11, CASP7, SLC35A5, EHD4, PEF1, SERP1, GHITM, EBNA1BP2, MCUB, NAT1, LINC00339, DNAJC16, M6PR, GLUD2, GLTP, ELAVL1, PPT1, CTSK, MYCBP, NPC2, NCOA4,
SOAT1, HLA-G, BRCC3, TRIP10, ATG3, DNAJC17, OSBPL9, CAP1, HECTD3, ZMPSTE24, THRAP3, CNIH1, ZNF552, BAG3, TMC7, KPNA4, STX4, LRIG2, PLEKHF2, GLRX2, CMPK1, RAB27A, CTSO, NDC1, TMEM59,
PSMF1, RPS6KA1, UBE2Q1, IL10RB, SCAMP2, TMEM50A, LAMTOR5, IL17RA, OR12D2, YBX3, CASP8, NRBF2, NR2C2, ELOVL1, RAP2C, COPB2, METAP1, DAD1, TRIM26, MAPK9, ARFGAP3, RPA2, GMDS, PGPEP1, TM9SF2,
MT2A, AIFM1, SGMS1, NRDC, NSFL1C, RMDN1, HADHB, BTN3A1, DYRK4, ANXA1, VAMP3, TMEM123, ATG5, ARL1, ATP6V0E1, ARPC5, IMPA2, SYPL1, ABHD4, CDR2, MT1F, POLR3F, GSN, ARPC3, MBNL1,
HLA-C, MT1H, ELK3, PLIN3, REM1, KCMF1, USP25, BTRC, CYB5R4, HAT1, SERINC5, PHF10, CDK11B, PPP2R2D, SAT1, BRMS1, STK17A, MFN1, RAP1A, CDYL, OAS2, PIGK, RNF19B, IDE, TASP1,
GPATCH3, PARP4, SDHD, MICU2, MRPS16, MRPL22, SNX13, GNG5, BPNT2, ITPRID2, RAB21, SENP2, TCP1, SREK1, AFF1, NXT2, PRDX1, PDCD10, MANBA, NT5C2, ZDHHC14, RRS1, TMEM53, PDIA3, FUCA1,
HLA-B, SHOC2, ITGB5, ECD, FAM149B1, MAPKAP1, SRPRA, MICU1, ERI3, RPE, DERL2, EIF3I, WDR1, BTN3A2, MT1G, OTUD3, RRAS, SDF4, DAP, LIPA, CIB1, CSTB, NCK1, FMO4, DERL1,
VDAC2, SLC23A2, RNF139, B2M, STRN, RAB9A, NIPSNAP2, ATP6AP2, ZBTB1, PRKAG1, PSMD10, SAR1B, TOR1AIP1, MPC2, GRK2, WAPL, NAGPA, CRNKL1, RPF1, POLR2K, UBE2L3, PPP1R8, ZNF654, ERP44, DUSP22,
MRPS22, SCYL2

Gene list: CHP-134
A immortal human adrenal gland-derived cell line cell that has the characteristics: N-myc gene amplification (Cell Line Ontology, CLO_0051417)
